Experiment (factor, PMID, method, cell type, species): EGR1 20690147 CHIPSEQ ERYTHROLEUKEMIA HUMAN (part 1 of 2)
Species: Homo sapiens
Database: ChEA3, literature ChIP-seq library
Content: genes bound by the factor in one published ChIP-seq study

Putative targets (5778):
A4GALT, AADAT, AARS1, AATF, ABAT, ABCA12, ABCA13, ABCA2, ABCA3, ABCA7, ABCB1, ABCC1, ABCC10, ABCC12, ABCC3, ABCC4, ABCC6, ABCC8, ABCD1, ABCD3, ABCF1, ABCF2, ABCG1, ABCG4, ABHD12,
ABHD14B, ABHD16A, ABHD2, ABHD6, ABHD8, ABI1, ABI2, ABL1, ABL2, ABLIM2, ABR, ABTB2, ABTB3, ACAA2, ACACA, ACACB, ACADM, ACADVL, ACAN, ACAP1, ACAP3, ACBD3, ACBD6, ACBD7, ACD,
ACE, ACHE, ACO1, ACOT11, ACOT12, ACOT7, ACOXL, ACRBP, ACSBG2, ACSL1, ACSL4, ACSS1, ACTG1, ACTL6A, ACTL6B, ACTL8, ACTL9, ACTN1, ACTN2, ACTN3, ACTN4, ACTR10, ACTR1B, ACTR2, ACTR3,
ACTR8, ACVR1B, ACVR2B, ADA, ADA2, ADAM11, ADAM17, ADAM22, ADAM23, ADAMTS10, ADAMTS12, ADAMTS13, ADAMTS14, ADAMTS16, ADAMTS17, ADAMTS2, ADAMTS3, ADAMTS8, ADAMTSL2, ADAMTSL3, ADAMTSL4, ADAMTSL5, ADAP1, ADAR, ADARB1,
ADARB2, ADCK2, ADCK5, ADCY1, ADCY2, ADCY3, ADCY5, ADCY6, ADCY7, ADCY8, ADCY9, ADCYAP1, ADCYAP1R1, ADD1, ADD2, ADD3, ADGRA1, ADGRA3, ADGRB1, ADGRB2, ADGRB3, ADGRD1, ADGRD2, ADGRE5, ADGRF1,
ADGRG1, ADGRG3, ADGRG5, ADGRG6, ADGRL1, ADGRL2, ADGRL3, ADHFE1, ADK, ADNP, ADNP2, ADORA1, ADORA3, ADRA1A, ADRA1B, ADRA1D, ADRA2A, ADRA2C, ADRB1, ADRM1, ADSS1, AEBP1, AEBP2, AFAP1, AFAP1L1,
AFDN, AFF1, AFF2, AFF3, AFF4, AFG3L2, AFTPH, AGA, AGAP1, AGAP2, AGAP3, AGBL4, AGBL5, AGFG1, AGFG2, AGMO, AGO1, AGO2, AGO3, AGPAT3, AGPAT4, AGRN, AGTRAP, AHCY, AHCYL1,
AHCYL2, AHDC1, AHNAK, AHRR, AHSP, AIFM3, AIG1, AIRE, AJAP1, AK1, AK3, AKAP11, AKAP12, AKAP6, AKAP8L, AKNA, AKR1A1, AKT1, AKT1S1, AKT2, AKT3, ALAD, ALDH18A1, ALDH1B1, ALDH2,
ALDH3A2, ALDH3B2, ALDH5A1, ALG1, ALG14, ALG2, ALK, ALKBH4, ALKBH6, ALKBH7, ALLC, ALMS1, ALOX5, ALOXE3, ALPK3, ALPL, ALS2, ALS2CL, ALX3, ALX4, ALYREF, AMFR, AMHR2, AMIGO1, AMN,
AMOTL1, AMPD2, AMPD3, AMZ1, AMZ2, ANAPC7, ANGEL1, ANGPTL4, ANK1, ANKFY1, ANKH, ANKLE1, ANKMY1, ANKMY2, ANKRD11, ANKRD12, ANKRD13B, ANKRD13D, ANKRD16, ANKRD17, ANKRD26, ANKRD28, ANKRD29, ANKRD35, ANKRD37,
ANKRD42, ANKRD45, ANKRD50, ANKRD6, ANKRD9, ANKS1A, ANKS1B, ANKS6, ANLN, ANO1, ANO10, ANO2, ANO7, ANO8, ANO9, ANP32A, ANP32B, ANP32E, ANPEP, ANTXR1, ANTXR2, ANXA11, ANXA3, ANXA5, ANXA6,
ANXA7, AOAH, AP1G1, AP1M1, AP1S1, AP2A1, AP2A2, AP2B1, AP3B2, AP3D1, AP3M2, AP3S1, AP3S2, APBA2, APC2, APCDD1, APH1A, APH1B, APLP1, APLP2, APOA1, APOA4, APOC3, APOC4, APP,
APPBP2, APRT, AQP1, AQP5, AR, ARAP1, ARC, ARCN1, ARF3, ARF5, ARFGAP1, ARFGAP3, ARFRP1, ARHGAP10, ARHGAP12, ARHGAP15, ARHGAP20, ARHGAP21, ARHGAP22, ARHGAP27, ARHGAP33, ARHGAP35, ARHGAP36, ARHGAP39, ARHGAP45,
ARHGAP6, ARHGAP8, ARHGDIA, ARHGEF1, ARHGEF10, ARHGEF10L, ARHGEF12, ARHGEF16, ARHGEF17, ARHGEF18, ARHGEF19, ARHGEF26, ARHGEF4, ARHGEF7, ARID1B, ARID3A, ARID3B, ARID3C, ARID4A, ARK2C, ARL1, ARL10, ARL15, ARL16, ARL2,
ARL3, ARL4A, ARL5A, ARL6IP4, ARL6IP6, ARMC10, ARMC2, ARMC5, ARMC6, ARMC7, ARMH1, ARNT2, ARPC1B, ARPC2, ARPC3, ARPC5L, ARRB1, ARRB2, ARRDC1, ARRDC2, ARSB, ARSF, ARSI, ART5, ARTN,
ARVCF, ASAP1, ASAP2, ASB1, ASB13, ASB18, ASB7, ASCL1, ASCL2, ASF1B, ASGR1, ASH1L, ASIC1, ASIC2, ASIC4, ASL, ASPNAT, ASPSCR1, ASS1, ASTL, ASTN1, ASTN2, ASXL2, ASZ1, ATAD2,
ATAD3B, ATCAY, ATF1, ATF3, ATF6B, ATG10, ATG2A, ATG4C, ATG9B, ATL2, ATMIN, ATN1, ATOSB, ATP11A, ATP11B, ATP13A1, ATP1A1, ATP1A2, ATP1A3, ATP1B1, ATP1B2, ATP23, ATP2A2, ATP2A3, ATP2B4,
ATP2C2, ATP4A, ATP5F1D, ATP5MC1, ATP5ME, ATP5MK, ATP5PF, ATP5PO, ATP6V0A1, ATP6V0A2, ATP6V0A4, ATP6V0B, ATP6V0C, ATP6V0D1, ATP6V1C1, ATP6V1C2, ATP6V1G1, ATP6V1G2, ATP8A2, ATP8B2, ATP9A, ATP9B, ATXN1, ATXN2, ATXN2L,
ATXN3, ATXN7L1, ATXN7L2, AUH, AURKAIP1, AURKB, AUTS2, AVL9, AVPI1, AXIN1, AXIN2, AXL, AZI2, AZIN2, B3GALNT2, B3GALT4, B3GALT6, B3GAT1, B3GAT2, B3GAT3, B3GNT2, B3GNT3, B3GNT4, B3GNT9, B4GALNT1,
B4GALNT3, B4GALNT4, B4GALT1, B4GALT2, B4GALT3, B4GALT4, B4GALT5, B4GALT7, BACH1, BACH2, BAD, BAG6, BAGE3, BAHD1, BAIAP2, BAIAP2L1, BAIAP3, BANF1, BANK1, BANP, BAP1, BARHL1, BARHL2, BARX1, BARX2,
BASP1, BATF3, BAX, BAZ1B, BAZ2A, BAZ2B, BBC3, BCAM, BCAN, BCAP29, BCAR1, BCAR3, BCAS3, BCAS4, BCAT2, BCKDHA, BCKDHB, BCKDK, BCL10, BCL11B, BCL2, BCL2L1, BCL2L2, BCL3, BCL6,
BCL7A, BCL7B, BCL7C, BCL9, BCL9L, BCO1, BCOR, BCORL1, BCR, BDKRB1, BDKRB2, BDNF, BEGAIN, BEST1, BEST2, BGN, BHLHA15, BHLHE40, BHLHE41, BICD1, BICD2, BICDL1, BICRA, BIN1, BIRC5,
BIRC6, BIRC7, BLCAP, BLK, BLMH, BLOC1S3, BLOC1S5, BLTP3B, BMAL1, BMI1, BMP2K, BMP6, BMP7, BMP8A, BMP8B, BMPR1B, BMPR2, BMX, BNC1, BNIP2, BNIP3L, BOD1, BOD1L1, BOK, BOLA1,
BOLA2, BOLA3, BOP1, BPIFA1, BPIFB2, BPIFB6, BRAF, BRD2, BRD3, BRD4, BRD9, BRDT, BRF1, BRINP1, BRINP2, BRIP1, BRMS1, BRPF3, BRSK1, BRSK2, BRWD1, BSDC1, BSG, BSN, BTBD1,
BTBD2, BTBD6, BTBD9, BTG1, BTG2, BTN1A1, BTN2A2, BTNL9, BTRC, BYSL, BZW1, BZW2, C11orf87, C16orf78, C19orf73, C1orf216, C1orf220, C1QL1, C1QL2, C1QL3, C1QL4, C1QTNF8, C2CD2L, C2CD5, C3,
C6, C8orf82, CA10, CA11, CA14, CA5A, CA5B, CABIN1, CABLES1, CABLES2, CABP7, CACHD1, CACNA1A, CACNA1B, CACNA1C, CACNA1D, CACNA1E, CACNA1G, CACNA1H, CACNA1I, CACNA1S, CACNA2D1, CACNA2D2, CACNA2D3, CACNA2D4,
CACNB1, CACNB3, CACNB4, CACNG2, CACNG3, CACNG4, CACNG8, CACYBP, CAD, CADM4, CADPS2, CALB2, CALCOCO2, CALD1, CALHM2, CALM1, CALM2, CALML3, CALML5, CALN1, CALU, CALY, CAMK1D, CAMK2A, CAMK2B,
CAMK2G, CAMK2N1, CAMK2N2, CAMKK1, CAMKK2, CAMSAP1, CAMSAP2, CAMTA1, CAMTA2, CAND1, CAP2, CAPG, CAPN1, CAPN11, CAPN12, CAPN15, CAPN5, CAPN7, CAPN9, CAPNS1, CAPRIN2, CAPZA2, CAPZB, CARD10, CARM1,
CARMIL1, CARMIL2, CARS2, CASD1, CASKIN1, CASP2, CASP3, CASP9, CASQ2, CASZ1, CATSPER1, CATSPER4, CAV1, CAV3, CAVIN1, CBFA2T3, CBFB, CBL, CBLN1, CBLN4, CBR3, CBS, CBX2, CBX3, CBX4,
CBX7, CBX8, CC2D1B, CCDC102A, CCDC102B, CCDC106, CCDC107, CCDC112, CCDC116, CCDC12, CCDC124, CCDC146, CCDC180, CCDC24, CCDC27, CCDC28B, CCDC3, CCDC33, CCDC42, CCDC51, CCDC57, CCDC6, CCDC60, CCDC62, CCDC69,
CCDC71L, CCDC78, CCDC8, CCDC81, CCDC82, CCDC88B, CCDC9, CCDC92, CCDC97, CCHCR1, CCL17, CCL18, CCL22, CCL27, CCM2, CCN1, CCND1, CCND3, CCNE1, CCNF, CCNG2, CCNI, CCNO, CCNT1, CCNYL1,
CCR10, CCT4, CCT8L2, CD109, CD151, CD247, CD248, CD276, CD2BP2, CD300A, CD302, CD40, CD52, CD58, CD59, CD6, CD63, CD68, CD82, CD83, CD9, CDADC1, CDC14A, CDC16, CDC23,
CDC26, CDC27, CDC37, CDC42BPB, CDC42BPG, CDC42EP1, CDC42EP4, CDC45, CDC5L, CDCA4, CDCP1, CDH1, CDH12, CDH13, CDH15, CDH16, CDH2, CDH23, CDH24, CDH4, CDH5, CDHR2, CDHR3, CDIPT, CDK10,
CDK12, CDK13, CDK15, CDK17, CDK18, CDK19, CDK2AP1, CDK5R1, CDK6, CDK9, CDKAL1, CDKN1A, CDKN1C, CDKN2AIP, CDKN2C, CDKN2D, CDON, CDS1, CDT1, CDYL, CDYL2, CEACAM5, CEBPA, CEBPB, CEL,
CELF2, CELF3, CELF4, CELF5, CELF6, CELSR1, CELSR2, CEMIP, CEMIP2, CEND1, CENPN, CENPO, CENPT, CENPU, CEP112, CEP126, CEP131, CEP164, CEP170, CEP170B, CEP250, CEP43, CEP57, CEP72, CEP83,
CEP85, CEP89, CERCAM, CERK, CERS1, CERS4, CERS5, CERS6, CES3, CES4A, CES5A, CFAP184, CFAP263, CFAP65, CFAP77, CFB, CFD, CFDP1, CFL1, CGREF1, CHAD, CHAF1A, CHAF1B, CHAT, CHCHD3,
CHCHD7, CHD1, CHD1L, CHD3, CHD4, CHD5, CHD6, CHD7, CHD9, CHDH, CHEK1, CHFR, CHGA, CHIC2, CHID1, CHIT1, CHKA, CHLSN, CHMP1A, CHMP2A, CHMP4B, CHRAC1, CHRM1, CHRM2, CHRM3,
CHRM4, CHRNA4, CHRNA6, CHRNA7, CHRNB4, CHRND, CHRNE, CHST11, CHST14, CHST15, CHST3, CHST5, CHST8, CHST9, CHSY1, CHTF8, CIAO1, CIB1, CIB4, CIBAR2, CIC, CIITA, CILP, CILP2, CIMAP1A,
CIRBP, CISD2, CISH, CITED1, CITED2, CIZ1, CKB, CKLF, CKS1B, CLASP1, CLCA4, CLCF1, CLCN1, CLCN2, CLCN7, CLCNKB, CLDN11, CLDN14, CLDN3, CLDN5, CLDN7, CLDN8, CLDN9, CLDND1, CLEC11A,
CLEC16A, CLEC3B, CLIC1, CLIC3, CLIC4, CLIC5, CLIC6, CLIP2, CLIP4, CLK2, CLK3, CLK4, CLMN, CLMP, CLN6, CLN8, CLNS1A, CLP1, CLPB, CLPS, CLPSL2, CLPX, CLSPN, CLSTN1, CLSTN3,
CLTC, CLTCL1, CLUH, CMAS, CMBL, CMIP, CMKLR1, CMTM1, CMTM3, CMTM4, CMTM6, CMTR2, CNDP2, CNFN, CNGB1, CNGB3, CNIH2, CNIH4, CNKSR2, CNN1, CNN2, CNNM3, CNNM4, CNOT12, CNOT2,
CNOT3, CNOT4, CNOT6L, CNTFR, CNTNAP1, CNTNAP2, COASY, COBL, COG1, COL11A2, COL15A1, COL18A1, COL1A1, COL20A1, COL22A1, COL23A1, COL25A1, COL26A1, COL27A1, COL5A1, COL5A3, COL6A1, COL6A2, COL7A1, COL9A1,
COLEC11, COLEC12, COLGALT1, COLGALT2, COMMD3, COMP, COMT, COP1, COPE, COPS7B, COPS9, COPZ2, COQ4, COQ8A, COQ8B, CORO1B, CORO1C, CORO2B, CORO6, COTL1, COX5A, COX5B, COX6A2, COX6B2, COXFA4,
COXFA4L2, CPA1, CPA4, CPA5, CPAMD8, CPEB2, CPEB3, CPLX1, CPLX2, CPLX3, CPM, CPNE2, CPNE4, CPNE5, CPNE7, CPNE9, CPPED1, CPQ, CPSF1, CPSF7, CPT1A, CPZ, CRABP2, CRACDL, CRACR2B,
CRAMP1, CRAT, CRB2, CRCP, CREB3L1, CREB3L2, CREB3L3, CREB3L4, CREB5, CREBBP, CREBL2, CREG2, CRELD2, CRHR1, CRIM1, CRIP1, CRIP2, CRIPAK, CRISPLD2, CRKL, CRLF1, CROCC, CROT, CRTAC1, CRTC1,
CRTC2, CRTC3, CRX, CRY2, CRYAA, CRYBB2, CRYBG1, CRYBG2, CRYGN, CRYL1, CRYM, CSAD, CSF1, CSF2, CSF3R, CSK, CSMD1, CSMD2, CSNK1D, CSNK1E, CSNK1G1, CSNK1G3, CSNK2A2, CSNK2B, CSRNP1,
CST3, CSTB, CTBP1, CTBP2, CTBS, CTCF, CTCFL, CTDSP2, CTDSPL, CTF1, CTHRC1, CTIF, CTNNA1, CTNNB1, CTNNBIP1, CTNND2, CTRB1, CTRB2, CTRL, CTSB, CTSD, CTTN, CTTNBP2NL, CTU1, CTXN1,
CUBN, CUEDC1, CUEDC2, CUL1, CUL3, CUL4B, CUL5, CUL7, CUX1, CUX2, CUZD1, CWC15, CXCL12, CXCR4, CXXC4, CXXC5, CYB561, CYB561D1, CYB5B, CYBA, CYBRD1, CYFIP1, CYGB, CYLD, CYP11B2,
CYP1B1-AS1, CYP2R1, CYP46A1, CYP4B1, CYP4F3, CYP4V2, CYP51A1, CYS1, CYTH1, CYTH3, CYYR1, DAAM2, DAB1, DAB2IP, DACH1, DACT3, DAGLB, DAND5, DAP, DAPK1, DAPK3, DARS1, DAXX, DAZAP1, DAZAP2,
DBF4, DBH, DBN1, DBNDD1, DBNDD2, DBNL, DBP, DCAF10, DCAF13, DCAF6, DCAF7, DCAKD, DCD, DCHS1, DCLK2, DCP1B, DCUN1D3, DCUN1D4, DCXR, DDAH1, DDAH2, DDB2, DDI2, DDIT3, DDN,
DDR1, DDX10, DDX23, DDX31, DDX3X, DDX4, DDX41, DDX42, DDX43, DDX5, DDX50, DDX54, DDX59, DDX6, DEDD2, DEF6, DEGS1, DEGS2, DELE1, DENND1A, DENND1B, DENND1C, DENND2A, DENND2C, DENND3,
DENND4A, DENND5B, DENR, DEPDC5, DERL3, DET1, DFFB, DGCR2, DGCR6L, DGCR8, DGKD, DGKE, DGKH, DGKI, DGKQ, DGKZ, DHCR24, DHCR7, DHDH, DHODH, DHRS13, DHRS3, DHX16, DHX34, DHX35,
DHX37, DHX9, DICER1, DIDO1, DIO3, DIP2A, DIP2C, DIPK1A, DIPK1B, DIRAS1, DIS3L2, DISP2, DIXDC1, DKC1, DKK3, DKK4, DKKL1, DLC1, DLD, DLEC1, DLG4, DLG5, DLGAP1, DLGAP1-AS1, DLGAP2,
DLGAP4, DLK1, DLK2, DLL1, DLL3, DLL4, DLX1, DLX2, DLX4, DLX6, DMAP1, DMBX1, DMKN, DMPK, DMTF1, DMTN, DMWD, DMXL1, DNAAF11, DNAAF19, DNAAF5, DNAH1, DNAH10, DNAH17, DNAH2,
DNAH3, DNAH5, DNAH7, DNAH8, DNAH9, DNAI1, DNAJA1, DNAJA2, DNAJB13, DNAJB14, DNAJB6, DNAJB8, DNAJC14, DNAJC18, DNAJC2, DNAJC21, DNAJC22, DNAJC27, DNAJC4, DNAJC5, DNAJC5G, DNAJC6, DNALI1, DNASE1L2, DNM1,
DNM2, DNMT1, DNMT3A, DNMT3L, DNPEP, DOC2A, DOCK11, DOCK2, DOCK4, DOCK5, DOCK6, DOCK9, DOHH, DOK3, DOK4, DOK5, DOK7, DONSON, DOP1A, DOP1B, DOT1L, DPEP1, DPEP2, DPF1, DPF3,
DPH6, DPH7, DPM2, DPP10, DPP4, DPP6, DPP7, DPYD, DPYSL3, DPYSL4, DPYSL5, DRAP1, DRC12, DRC4, DRC5, DRC8, DRD2, DRD4, DROSHA, DSCAM, DSCAML1, DSTN, DSTYK, DTNB, DTNBP1,
DTX1, DUOX1, DUS2, DUS3L, DUSP14, DUSP15, DUSP2, DUSP22, DUSP23, DUSP3, DUSP6, DUSP8, DUSP9, DUXA, DVL1, DVL2, DYNC1H1, DYNC1LI1, DYNC1LI2, DYNC2I1, DYNC2I2, DYNC2LI1, DYNLL1, DYNLL2, DYNLRB1,
DYNLT1, DYNLT2B, DYRK1A, DYRK1B, DYRK2, DYRK3, DYSF, E2F3, E2F4, E2F5, EAF1, EBF1, EBF3, EBI3, EBNA1BP2, EBP, ECD, ECE1, ECEL1, ECHDC3, ECI1, ECI2, EDAR, EDC3, EDC4,
EDEM1, EDIL3, EDN2, EDN3, EEA1, EEF1A1, EEF1A2, EEFSEC, EEIG1, EEIG2, EEPD1, EFEMP2, EFHB, EFHD1, EFHD2, EFNA1, EFNA2, EFNA3, EFNA5, EFNB3, EGFL7, EGFL8, EGFLAM, EGFR, EGLN2,
EGR1, EGR2, EGR3, EGR4, EHBP1, EHD1, EHD2, EHD4, EHMT2, EID2, EIF1, EIF1B, EIF2AK1, EIF2D, EIF3A, EIF3B, EIF3G, EIF3J, EIF3K, EIF4E2, EIF4G1, EIF5, EIF5A, EIPR1, ELAPOR1,
ELAVL1, ELAVL3, ELAVL4, ELF2, ELF5, ELK1, ELK3, ELL, ELL2, ELL3, ELMO1, ELMOD1, ELN, ELOB, ELOF1, ELOVL1, ELOVL2, EMC2, EMC8, EMID1, EMILIN1, EMILIN2, EMILIN3, EML1, EMP3,
EMX1, EMX2, EN2, ENAH, ENO2, ENOPH1, ENOX2, ENPP6, ENPP7, ENTPD2, ENTPD4, ENTPD6, ENTPD8, ENTR1, EP400, EPAS1, EPB41L1, EPB41L2, EPB41L4A, EPC2, EPHA1, EPHA10, EPHA2, EPHA8, EPHB1,
EPHB2, EPHB4, EPHB6, EPHX1, EPHX4, EPM2A, EPN3, EPO, EPPK1, EPS15, EPS8L2, ERBB2, ERBB4, ERBIN, ERC1, ERC2, ERCC6, ERF, ERG, ERGIC1, ERGIC3, ERI3, ERICH1, ERLIN1, ERN1,
ERN2, ERO1A, ERVFRD-1, ESPN, ESR1, ESRP2, ESRRA, ESS2, ESYT2, ESYT3, ETFB, ETNK2, ETV2, ETV3, ETV4, ETV5, ETV6, EVC2, EVI5L, EVL, EVX1, EXD3, EXOC2, EXOC3, EXOC3L1,
EXOC3L2, EXOC4, EXOC6, EXOSC3, EXOSC4, EXPH5, EXT1, EYA3, EZH1, EZH2, EZR, F3, F7, F8, FA2H, FAAH, FABP3, FABP5, FADD, FADS3, FAF1, FAH, FAIM, FAIM2, FAM111A,
FAM114A1, FAM117A, FAM120A, FAM120AOS, FAM131B, FAM135B, FAM13A, FAM174A, FAM174B, FAM178B, FAM20B, FAM20C, FAM234A, FAM24B, FAM3C, FAM43B, FAM47A, FAM53A, FAM53B, FAM78A, FAM78B, FAM81A, FAM89A, FAM89B, FANCA,
FANCC, FANCE, FANK1, FAR1, FARP2, FARS2, FASN, FASTK, FASTKD4, FAT2, FBLIM1, FBLN1, FBLN2, FBN3, FBP2, FBXL13, FBXL14, FBXL16, FBXL18, FBXL20, FBXL3, FBXL4, FBXL5, FBXL6, FBXL7,
FBXL8, FBXL9P, FBXO10, FBXO11, FBXO17, FBXO21, FBXO24, FBXO25, FBXO31, FBXO33, FBXO34, FBXO6, FBXO7, FBXW11, FBXW5, FBXW8, FCGBP, FCHO1, FCHSD1, FCHSD2, FCSK, FDX1, FDXR, FEM1C, FERD3L,
FERMT2, FEZ1, FEZ2, FGD2, FGD5, FGF18, FGF22, FGF3, FGF4, FGF5, FGF8, FGFR1, FGFR3, FGFR4, FGFRL1, FHDC1, FHIP2B, FHL3, FHOD1, FHOD3, FIBCD1, FICD, FIGN, FIGNL1, FJX1,
FKBP10, FKBP2, FKBP5, FKBP8, FKBPL, FLNC, FLOT1, FLT4, FLYWCH1, FMN2, FMNL1, FMNL2, FMNL3, FMR1, FNBP1, FNBP1L, FNDC1, FNDC3A, FNDC3B, FNDC4, FNDC5, FNTA, FOSL1, FOSL2, FOXA1,
FOXA2, FOXA3, FOXB2, FOXC1, FOXC2, FOXD1, FOXD2, FOXD3, FOXE3, FOXF1, FOXF2, FOXG1, FOXH1, FOXI2, FOXJ3, FOXK1, FOXK2, FOXN1, FOXN2, FOXN3, FOXO1, FOXP1, FOXP4, FOXQ1, FOXRED1,
FPGT, FRAT1, FRMD1, FRMD3, FRMD4A, FRMD6, FRMD8, FRMPD1, FRS3, FSCN1, FSD1, FSTL1, FSTL3, FSTL4, FTCD, FUBP3, FURIN, FUS, FUT4, FUZ, FXYD6, FXYD7, FYCO1, FYN, FYTTD1,
FZD10, FZD2, FZD4, FZD6, FZD7, FZD8, FZD9, FZR1, G6PC1, GAA, GAB1, GAB2, GAB4, GABARAP, GABARAPL1, GABARAPL2, GABBR1, GABBR2, GABRB2, GABRD, GABRG3, GABRR2, GAD1, GADD45A, GADD45B,
GADD45G, GAK, GAL, GAL3ST4, GALE, GALNS, GALNT10, GALNT11, GALNT12, GALNT13, GALNT14, GALNT15, GALNT17, GALNT2, GALNT5, GALNT6, GALNT9, GALR3, GALT, GAN, GANAB, GAPDH, GAREM1, GARRE1, GARS1,
GAS2L1, GAS6, GATA2, GATA4, GATA5, GATA6, GATAD1, GBA2, GBF1, GBX2, GCH1, GCK, GCLC, GCLM, GCNT2, GCNT4, GCSH, GDF1, GDF10, GDF11, GDF15, GDF6, GDF7, GDI1, GDPD5,
GEMIN7, GET3, GFAP, GFI1, GFI1B, GFOD1, GFOD2, GFPT1, GFRA3, GGA1, GGA3, GGH, GGN, GGNBP2, GGPS1, GGT1, GGT5, GGT7, GGTLC2, GH2, GHR, GHRHR, GIGYF1, GIMAP8, GINS2,
GIPC2, GIPR, GIT1, GJA10, GJA3, GJC1, GJC2, GKAP1, GLCCI1, GLDC, GLDN, GLI1, GLI2, GLI4, GLIS1, GLP1R, GLRX2, GLS2, GLTP, GLYCTK, GM2A, GMDS, GMEB1, GMEB2, GMFG,
GMIP, GMPR, GNA15, GNAI1, GNAI2, GNAL, GNAO1, GNAQ, GNAS, GNAZ, GNB1, GNB1L, GNB2, GNB5, GNG10, GNG4, GNG5, GNG7, GNG8, GNL1, GNL2, GNMT, GNPNAT1, GNS, GOLGA2,
GOLGA3, GOLGA7, GOLIM4, GOLM2, GOLPH3, GOLT1A, GOT1, GP2, GP6, GPA33, GPAM, GPATCH8, GPBP1, GPC1, GPC2, GPC5, GPC6, GPCPD1, GPD2, GPHN, GPIHBP1, GPLD1, GPR107, GPR12, GPR137,
GPR137B, GPR150, GPR153, GPR155, GPR157, GPR161, GPR162, GPR20, GPR25, GPR27, GPR37L1, GPR6, GPR68, GPR84, GPR88, GPRC5B, GPRIN1, GPRIN2, GPSM1, GPT2, GPX4, GPX7, GRAMD1A, GRAP2, GRB10,
GRB14, GRB7, GREB1L, GRHL1, GRHPR, GRIA4, GRID1, GRIK1, GRIK3, GRIK4, GRIK5, GRIN1, GRIN2C, GRIN2D, GRIN3B, GRINA, GRIPAP1, GRK5, GRK6, GRK7, GRM2, GRM3, GRM4, GRM6, GRM8,
GRN, GRSF1, GRTP1, GSAP, GSC2, GSDMA, GSDMC, GSDME, GSE1, GSG1L, GSK3A, GSN, GSPT1, GSR, GSTM4, GSTM5, GSTO1, GTF2B, GTF2H4, GTF2I, GTF2IRD1, GTF3C2, GTPBP10, GTPBP2, GTPBP3,
GUCA1A, GUCA2B, GUCY1A2, GUK1, GYS2, GZMM, H2AX, H3-3A, H3-4, H6PD, HABP4, HACD1, HACL2, HADH, HADHB, HAGHL, HAND2, HAPLN3, HAS3, HAUS2, HAUS7, HAUS8, HBEGF, HBM, HBP1,
HBZ, HCFC1R1, HCG27, HCN2, HCN3, HCN4, HCRT, HCRTR1, HCST, HDAC10, HDAC11, HDAC4, HDAC5, HDAC6, HDAC7, HDGF, HDHD5, HEATR3, HEATR4, HECTD1, HECTD2, HECTD3, HELZ2, HEMK1, HEPACAM,
HERC2, HERC3, HERC4, HES1, HES2, HES3, HES4, HEXD, HEXIM1, HEXIM2, HEY1, HEYL, HFM1, HGD, HGS, HHAT, HHEX, HHIP, HHIPL1, HIBADH, HIC1, HIC2, HIF3A, HINFP, HIP1,
HIP1R, HIRA, HIVEP1, HIVEP2, HIVEP3, HK1, HLA-DOA, HLA-F, HLCS, HLF, HMG20B, HMGA1, HMGA2, HMGB2, HMGCR, HMGCS1, HMGN1, HMGN2, HMOX2, HNF1B, HNF4A, HNRNPA0, HNRNPD, HNRNPF, HNRNPL,
HNRNPLL, HNRNPUL1, HOMER2, HOMER3, HOOK2, HOOK3, HOXA13, HOXB2, HOXB3, HOXB4, HOXB9, HOXC6, HOXC8, HOXD11, HOXD13, HOXD3, HOXD4, HOXD8, HOXD9, HP1BP3, HPCAL1, HPCAL4, HPD, HPDL, HPRT1,
HR, HRAS, HRH3, HS3ST1, HS3ST4, HS3ST6, HS6ST1, HS6ST2, HSBP1, HSD11B2, HSD17B2, HSD17B4, HSD3B7, HSDL1, HSDL2, HSF1, HSF2BP, HSF4, HSP90AA1, HSP90AB1, HSP90B1, HSPA12B, HSPA14, HSPA1A, HSPA1L,
HSPA4, HSPA8, HSPB1, HSPB2, HSPBP1, HSPG2, HSPH1, HTR3A, HTR5A, HTRA1, HTRA3, HTT, HUNK, HVCN1, HYAL2, HYCC2, HYDIN, HYI, HYOU1, ICAM1, ICAM3, ICAM5, ICOSLG, ID1, ID2,
ID4, IDE, IDH1, IDI1, IDUA, IER2, IER5L, IFFO1, IFNAR1, IFNAR2, IFNGR1, IFNGR2, IFNL1, IFNL2, IFRD1, IFT140, IFT74, IFT88, IGBP1, IGDCC4, IGF1R, IGF2, IGF2BP1, IGF2BP2, IGF2BP3,
IGFBP2, IGFBP6, IGFBP7, IGFBPL1, IGFL2, IGLL1, IGSF21, IKBIP, IKBKB, IKBKE, IKZF1, IKZF4, IL10, IL10RA, IL11, IL13, IL15RA, IL16, IL17C, IL17D, IL17RE, IL17REL, IL1R2, IL22RA1, IL27,
IL27RA, IL3, IL31RA, IL32, IL4I1, IL4R, IL5, IL6R, IL6ST, IL7R, ILF3, IMMP2L, IMP4, IMPA2, IMPDH1, IMPDH2, INCENP, ING1, ING2, ING5, INHA, INHBB, INHBC, INMT, INO80,
INO80E, INPP1, INPP4A, INPP5B, INPPL1, INS-IGF2, INSIG1, INSIG2, INSL3, INSM1, INSR, INSRR, INTS10, INTS11, INTS4, INTS6, IP6K3, IPO13, IPO9, IPPK, IQCC, IQCE, IQCN, IQSEC1, IQSEC2,
IQSEC3, IRAG1, IRAK1BP1, IRAK2, IRAK3, IREB2, IRF2, IRF2BP1, IRF2BP2, IRF4, IRF5, IRF7, IRF8, IRGC, IRS2, IRS4, IRX1, IRX2, IRX3, IRX4, IRX5, ISOC1, ISOC2, IST1, ISYNA1,
ITFG1, ITGA5, ITGA7, ITGA9, ITGAL, ITGAM, ITGAV, ITGB1, ITGB2, ITGB3BP, ITGB4, ITGB8, ITPK1, ITPKA, ITPKB, ITPKC, ITPR1, ITPR2, ITPR3, ITSN1, IVNS1ABP, IWS1, JADE1, JADE2, JADE3,
JAG2, JAGN1, JAK1, JAK3, JAKMIP1, JAM2, JAML, JARID2, JAZF1, JOSD1, JOSD2, JPH3, JPH4, JPT1, JRK, JSRP1, JUN, JUNB, JUND, JUP, KANK2, KANK3, KANK4, KANSL3, KAT2B,
KAT6A, KAT6B, KAT7, KAT8, KATNB1, KAZALD1, KAZN, KBTBD11, KBTBD2, KBTBD4, KBTBD7, KCMF1, KCNA10, KCNA2, KCNA7, KCNAB1, KCNAB2, KCNB1, KCNB2, KCNC1, KCNC3, KCNC4, KCND2, KCND3, KCNE1,
KCNF1, KCNG1, KCNG2, KCNG4, KCNH2, KCNH3, KCNH6, KCNIP1, KCNIP2, KCNIP3, KCNIP4, KCNJ10, KCNJ11, KCNJ12, KCNJ6, KCNJ9, KCNK1, KCNK12, KCNK13, KCNK15, KCNK2, KCNK3, KCNK4, KCNK5, KCNK7,
KCNK9, KCNMA1, KCNMB4, KCNN1, KCNN3, KCNN4, KCNQ1, KCNQ1DN, KCNQ2, KCNQ4, KCNQ5, KCNS2, KCNT1, KCTD1, KCTD11, KCTD12, KCTD13, KCTD15, KCTD2, KCTD21, KCTD3, KCTD7, KCTD9, KDELR3, KDM1A,
KDM1B, KDM2A, KDM2B, KDM3A, KDM4A, KDM4B, KDM4C, KDM5B, KDM6A, KDM7A, KDR, KHDRBS1, KHSRP, KIAA0040, KIAA0232, KIAA0513, KIAA0753, KIAA1191, KIAA1217, KIAA1755, KIF13B, KIF19, KIF1A, KIF21B, KIF2C,
KIF3B, KIF5A, KIF5C, KIF6, KIF7, KIFC1, KIFC3, KIRREL1, KIRREL2, KIRREL3, KISS1R, KL, KLC1, KLC2, KLC3, KLC4, KLF1, KLF10, KLF11, KLF12, KLF13, KLF14, KLF16, KLF2, KLF3,
KLF6, KLF8, KLF9, KLHDC10, KLHDC2, KLHDC4, KLHDC8A, KLHL13, KLHL14, KLHL15, KLHL17, KLHL21, KLHL22, KLHL26, KLHL32, KLHL5, KLHL8, KLK13, KLK14, KLK15, KLK4, KLK5, KMT2A, KMT2B, KMT2C,
KMT2E, KMT5A, KMT5B, KMT5C, KNCN, KNDC1, KPNA3, KPNB1, KPTN, KRABD3, KRABD4, KRAS, KRCC1, KREMEN2, KRIT1, KRT10, KRT18, KRT19, KRT3, KRT36, KRT38, KRT71, KRT79, KRT8, KRT82,
KRT9, KSR1, KSR2, KYAT3, L1TD1, L3MBTL1, L3MBTL3, LAMA1, LAMA5, LAMB1, LAMB2, LAMC1, LAMC3, LAMP1, LAP3, LAPTM5, LARGE1, LARP1, LARP1B, LASP1, LATS2, LBH, LBP, LBR, LCAT,
LCK, LCMT1, LCN10, LCN12, LCN15, LCN2, LCN6, LCN9, LCOR, LCORL, LCT, LDHD, LDLR, LDLRAD3, LDLRAP1, LEF1, LEMD2, LENEP, LENG8, LEP, LEPR, LETM1, LFNG, LGALS1, LGALSL,
LGI3, LGMN, LGR6, LHB, LHFPL2, LHFPL4, LHPP, LHX2, LHX3, LHX4, LHX6, LHX8, LHX9, LIF, LIFR, LIG1, LIG3, LIMD2, LIMK1, LIMS1, LIMS2, LIN37, LIN7B, LIN7C, LINC00336,
LINC00955, LINC01446, LINC03040, LINC03042, LINGO1, LIPC, LITAF, LIX1L, LLGL1, LMAN2, LMBR1, LMCD1, LMF1, LMNA, LMNB1, LMNB2, LMO1, LMO2, LMO4, LMOD1, LMX1A, LMX1B, LNPK, LONP1, LONP2,
LONRF3, LOXL2, LPAR2, LPAR3, LPAR5, LPCAT1, LPCAT2, LPCAT4, LPGAT1, LPIN1, LPIN2, LPO, LPP, LRBA, LRCH1, LRCH4, LRFN2, LRFN3, LRFN4, LRGUK, LRIT2, LRP1, LRP12, LRP3, LRP5,
LRP8, LRRC1, LRRC14, LRRC15, LRRC2, LRRC20, LRRC27, LRRC3, LRRC3B, LRRC42, LRRC45, LRRC47, LRRC56, LRRC61, LRRC8D, LRRK1, LSAMP, LSG1, LSM14B, LSM4, LSM5, LSP1, LSR, LSS, LTBP3,
LTBP4, LTO1, LUC7L, LUC7L2, LUZP1, LY6D, LY6E, LY6G5B, LY6G5C, LY6G6E, LY6H, LY86, LYL1, LYNX1, LYPD3, LYPD5, LYPD6, LYPLA2, LYRM4, LYSMD2, LYSMD3, LZTR1, LZTS2, MACF1, MACROD1,
MACROH2A1, MACROH2A2, MAD1L1, MAD2L2, MADCAM1, MADD, MAF, MAFA, MAFF, MAFG, MAFK, MAG, MAGEA11, MAGI2, MAGI3, MAK, MAK16, MAL, MAML2, MAML3, MAN1A1, MAN1A2, MAN1C1, MAN2A1, MAN2A2,
MAN2B1, MAN2B2, MANEAL, MANF, MAOB, MAP1LC3A, MAP1LC3B, MAP1S, MAP2K3, MAP2K7, MAP3K10, MAP3K11, MAP3K12, MAP3K14, MAP3K20, MAP3K21, MAP3K4, MAP3K6, MAP4K2, MAP4K4, MAP6, MAP6D1, MAP7, MAP7D1, MAPK1,
MAPK10, MAPK11, MAPK13, MAPK15, MAPK3, MAPK6, MAPK8IP2, MAPK8IP3, MAPKAPK2, MAPKAPK3, MAPKAPK5, MAPKBP1, MAPRE2, MAPRE3, MAPT, MARCHF10, MARCO, MARF1, MARK2, MARK3, MARK4, MARVELD1, MARVELD3, MAS1, MASP2,
MAST1, MAST2, MASTL, MAT2B, MATCAP1, MATCAP2, MATK, MATN1, MATR3, MAU2, MAZ, MBD3, MBD4, MBD6, MBOAT2, MBOAT7, MBP, MBTPS1, MC1R, MCAM, MCC, MCEE, MCF2L, MCF2L2, MCM3AP,
MCM6, MCM7, MCOLN1, MCUR1, MDC1, MDFI, MDFIC, MDGA1, MDGA2, MDK, MDN1, ME1, MEA1, MEAK7, MECP2, MECR, MED13L, MED15, MED16, MED22, MED26, MED29, MED6, MED8, MEF2A,
MEF2C, MEF2D, MEGF11, MEGF6, MEGF8, MEIS1, MEIS2, MEIS3, MELTF, MEPCE, MESD, MEST, METAP1D, METRN, METRNL, METTL1, METTL16, METTL21A, METTL26, METTL27, METTL5, MEX3B, MEX3C, MEX3D, MFGE8
